Organism: Homo sapiens
Source: Enrichr library BioPlanet 2019
Set type: genes taking part in a curated pathway
Resource: https://tripod.nih.gov/bioplanet/

Genes (27):
NCOA2 ARID1A BAZ1B CHAF1A SUPT16H SMARCD1 COPS2 SMARCC1 TSC2 NCOR1 ACTL6A HDAC1 TOP2B NCOA3 CARM1 VDR SMARCA4 SMARCC2 PRMT1 SNW1 KAT2B EP300 SMARCE1 RXRA NCOA1
CREBBP MED1

Gene list: Control of gene expression by vitamin D receptor
